Pemphigus and fogo selvagem
Homo sapiens, Enrichr library DisGeNET

Set type: genes associated with a disease
Resource: https://www.disgenet.org

Genes (12):
UBE2K, FOXP3, IL6, RBM45, HLA-DRB1, DSG3, TNFRSF25, UBE2S, DSPP, CDC34, HSPE1P28, DSG1
